# E2F8 (E2F transcription factor 8)

Organism: Homo sapiens
Source: ChEA3 tissue library, ovary
Content: genes co-expressed with the factor in samples of this tissue

Co-expressed genes (300):
ELOVL6, SASS6, ATAD5, KIF4A, KIF2A, TFAP2D, KIF23, ARHGAP11A, SMC4, FBXO5, KIF15, FANCM, HMMR, KIF11, PSIP1, MND1, CSE1L, PARP2, TOP2A, SMC2, TOPBP1, KIF18A, WDHD1, AADACL4, NEIL3,
CEP55, CCDC18, SAAL1, ATG3, MIS18BP1, MASTL, DLGAP5, TPX2, BORA, ASPM, SKA3, RAD50, KIF14, FAM111B, KIF20B, ZBTB24, RUMY3, KCTD9, STIL, RP5-1119A7.11, SMC3, CENPE, ANLN, ERCC6L, NUSAP1,
NUF2, HNRNPA1P60, CENPI, CKAP2, SCAF4, AC023283.1, BRCA2, CLRN1, RBBP6, BLM, CENPF, HJURP, CKAP5, TTK, CCNK, MAP4K5, RNF4, HMGB3, DEPDC1B, SSX8P, RUMY2, RBL1, TUBB8B, POLD3, RAB1A,
FYB1, RP11-973N13.2, ZNF629, CENPS-CORT, ESF1, PRIMPOL, CLSPN, KRT9, SAPCD2P1, CPAP, RP11-174F8.1, HTATSF1, WFIKKN2, MRPL3, MIA, NAA15, ZNF510, CCNE2, CICP17, TFG, MEIS3, NCAPG, AURKAP1, RP11-738O11.9, FIRRM,
MKRN2OS, DSCC1, UBE3D, TUBAP1, BUB1B, DNAAF3, TAF1B, NUS1P3, CEP295, U2SURP, POLE2, FHL5, SGO1, CDC25C, QSER1, SOX9, RUMY4, HNRNPA1P33, RP1-27O5.3, NDC80, ALG1L7P, TTC9B, HNRNPD, LEO1, LSM12P1,
OR5F1, ARID3C, CTBP2P4, B4GALT6, RP11-274J2.1, CIBAR1P1, HMGB2, VDAC1P10, PROSER1, RP4-592A1.2, LRRC39, ESCO2, C5orf34, CCDC121, RP11-142L4.3, AQR, GPRASP3, RP11-307E17.11, AC073063.10, CBX1, RP11-564D11.3, KNL1, MAPK6P3, NASP, CDKN3,
HNRNPA2B1, RP11-64B16.2, NECTIN1, LIN9, CHCHD2P2, RP13-26D14.2, RPL29P25, UPF3B, HMGB3P24, TICRR, CCNA2, SEC61A2, SINHCAFP1, IQCJ, USP48, RP11-294C11.10, CHCHD3P3, TARDBP, RP11-166J5.1, SUZ12, WDR76, GTSF1L, EXO1, H2AB1, YAE1,
PTPN12, USP9Y, OR7G1, OR4C14P, LARP1BP1, HNRNPH3, ZNF782, OR6C69P, HNRNPA1P24, ARSLP1, RP4-535B20.2, RP11-321E2.2, ZNF827, RP11-432M8.3, AF121897.4, CH507-254M2.5, RP11-567G24.1, CEP152, FRMPD4, RP11-692C23.1, MOCS1P1, MKI67, RP11-503N18.5, NKRF, CACNG3,
ARL13B, RFC4, HMGB1P16, TOP2B, THOC2, MIS18A, UBE2NL, SH3KBP1, SIM2, ASZ1, HMGB3P19, CYP4F25P, DIAPH3, VAMP7, LRRCC1, OBI1, INSM2, AGAP12P, PSMB7P1, CROCCP4, SPCS2P3, RP11-648L3.1, TMEM184C, ADAMTS18, BOLA3P3,
RPGRIP1L, DEPDC1, NPAP1P3, C1QL3, RP11-403I13.9, IGKV3D-31, RBP2, NEK2, BUD13, HSPH1, SCRT2, RP11-476I15.6, TPR, RP11-15J10.1, CDK4P1, EMCN, RP11-454H13.1, ZNF280C, FAM86C2P, AC005014.5, NOL10, FBXO40, MT1HL1, ALG1L14P, CTCF,
DDX46, GIMAP6, RP11-407P15.1, F8A1, CEACAMP2, NAXE, MARK3P1, CCP110, FAT2, IFT74, GOLGA4, ZKSCAN8P1, TAB2, EFL1P1, SMARCA5, MAP7D3, MTCYBP23, MTATP6P20, MSH2, PARPBP, HOXA4, CEP170, PAPOLA, LINGO1, BMS1P12,
CFAP58, WASHC5, CILK1, RPL29P24, PRCC, ARHGAP11B, HAT1, DDIAS, CA1, KATNBL1P2, PBK, SNX2, GOLGA6L11P, RP13-228J13.5, PRSS3P5, HSPD1P15, RANBP2, IGLVIVOR22-2, PDPK2P, AP000662.9, AIFM3, ZGRF1, RB1, BTBD18, FIGNL1
